# Fenestration (Morphologic Abnormality)

Organism: Homo sapiens
Source: Harmonizome dataset DisGeNET Gene-Disease Associations
Set type: disease
Association: gene-disease associations curated from genetic association studies
Measurement: genetic association by data aggregation from genome-wide association and other genetic association studies

Genes (42):
- ACTB (actin beta)
- ADO (2-aminoethanethiol dioxygenase)
- ALB (albumin)
- CAV1 (caveolin 1)
- CFH (complement factor H)
- CSF2 (colony stimulating factor 2)
- EGLN1 (egl-9 family hypoxia inducible factor 1)
- ESAM (endothelial cell adhesion molecule)
- FLT4 (fms related receptor tyrosine kinase 4)
- FN1 (fibronectin 1)
- GDF2 (growth differentiation factor 2)
- KCNK3 (potassium two pore domain channel subfamily K member 3)
- KCNK4 (potassium two pore domain channel subfamily K member 4)
- KCNK9 (potassium two pore domain channel subfamily K member 9)
- KDR (kinase insert domain receptor)
- LAMC2 (laminin subunit gamma 2)
- LEP (leptin)
- LRP1 (LDL receptor related protein 1)
- LYVE1 (lymphatic vessel endothelial hyaluronan receptor 1)
- MEF2C (myocyte enhancer factor 2C)
- NRP1 (neuropilin 1)
- NUP133 (nucleoporin 133)
- NUP153 (nucleoporin 153)
- P2RX3 (purinergic receptor P2X 3)
- P2RX4 (purinergic receptor P2X 4)
- PLVAP (plasmalemma vesicle associated protein)
- PLXNA2 (plexin A2)
- PRKCSH (PRKCSH beta subunit of glucosidase II)
- PROK1 (prokineticin 1)
- SLC2A1 (solute carrier family 2 member 1)
- SMN1 (survival of motor neuron 1, telomeric)
- SMN2 (survival of motor neuron 2, centromeric)
- STUB1 (STIP1 homology and U-box containing protein 1)
- SULF1 (sulfatase 1)
- TAC1 (tachykinin precursor 1)
- TACR1 (tachykinin receptor 1)
- TBX3 (T-box transcription factor 3)
- TNFSF10 (TNF superfamily member 10)
- TRPC3 (transient receptor potential cation channel subfamily C member 3)
- VEGFA (vascular endothelial growth factor A)
- VHL (von Hippel-Lindau tumor suppressor)
- ZMPSTE24 (zinc metallopeptidase STE24)

Link: https://www.disgenet.org/browser/0/1/0/C0015826
